Organism: Canis lupus familiaris
Source: Gene Ontology annotations
Aspect: biological process
Evidence codes: IEA electronic annotation

Genes annotated directly (1):
- RAB11FIP3 (RAB11 family interacting protein 3): involved in, IEA

GO term: negative regulation of adiponectin secretion
Any process that stops, prevents, or reduces the frequency, rate or extent of the regulated release of adiponectin from a cell.
Identifier: GO:0070164
Synonyms: down regulation of adiponectin secretion; down-regulation of adiponectin secretion; downregulation of adiponectin secretion
Parent terms: is a negative regulation of hormone secretion; is a negative regulation of protein secretion; is a negative regulation of multicellular organismal process; is a regulation of adiponectin secretion
Regulates: negatively regulates adiponectin secretion
